Parantechinus apicalis: curated Gene Ontology annotations
Source: UniProt-GOA
Evidence codes: ISS sequence or structural similarity

mitochondrial inner membrane (cellular component, GO:0005743)
- MT-CYB (Cytochrome b): located in, ISS
